Organism: Homo sapiens
Source: Harmonizome dataset TargetScan Predicted Conserved microRNA Targets
Set type: microRNA
Association: target gene-microRNA associations predicted using conserved miRNA seed sequences
Measurement: association by computational motif search

Genes (341):
GLUD1, DENND1C, ADAMTS1, SEPHS2, MYO1E, LASP1, TNPO3, ST3GAL6, CHEK1, IRF2BP2, ABHD5, PPP6R2, CAVIN1, ZFPM2, TMEM168, CTSC, HOXC10, PRR9, HADHA, MOSMO, KLHL6, CTAGE1, RIMS3, SHISA7, SELENOH,
ZZZ3, ZNF853, SLAMF1, SEPTIN5, DBNL, CHAD, LDHD, KCTD11, PDZD2, STAG3L4, B4GALNT1, POLR2J3, ARL10, DLST, DLC1, PPP2CA, LSAMP, GDF5, PHF24, PSAP, GOLGA2, IPO7, GPR62, PABPN1, BCL2L2-PABPN1,
PRKCE, HOGA1, SV2A, PIM3, STC2, MPHOSPH8, MIER3, GRIN2B, HNRNPU, SEMA4C, ELFN2, ZNF280C, PPL, STX12, POU2F2, SYNGR1, DPF2, PRUNE2, PRDX6, PSME3, PYGO2, PEX16, ABHD4, KMT5C, MAP3K12,
SLC28A3, RIC3, FOS, SSH2, LOX, FAM221B, CHIC2, FKBP9, ZNF512B, RHOU, DIABLO, CBX2, TFCP2L1, CD83, PEDS1, SGSM2, HMGB1, BCL11A, VSTM2L, CALB1, KCTD6, B3GAT1, CDK19, NHSL3, YWHAQ,
VANGL2, NEBL, VIPAS39, VSX2, ATG13, HEPACAM, IFT57, COG5, HAVCR2, NCOR2, HOXC11, FAM120A, SZRD1, RNF214, ZFP36, CD2, RCAN2, KPNA1, PRPF3, EFEMP2, CYB5R5, NCOA4, TBX21, GRAMD2B, SMIM12,
MSL2, SLC4A1, L3MBTL4, UBR5, RIMS4, AGPAT3, SAR1B, EIF1AD, CLEC3A, PLAAT3, SCAMP5, FAM185A, PLAGL2, ABCA12, CRACD, CTSF, NPAS4, RAPGEF2, FAM193B, MYBL2, NRIP1, OLA1, TLCD3B, IGFBP5, CDC25B,
PHOSPHO1, SERINC2, KDM7A, ZNF512, FLOT2, HMGN2, DHDDS, STRN4, CBX3, TIGD5, CALM3, CTNND1, SUSD6, NFYB, IFFO2, LAMA4, PSORS1C2, DUSP15, SPSB1, BORCS6, STAT3, PPFIBP1, C1GALT1, CCND3, HYCC2,
DEF6, ESR1, ACTR1A, NPAS3, ULK2, MYO18A, DTX4, EDARADD, TMEM158, MTCL2, SH2B3, ZNF831, ZC3HAV1, RCOR1, RHBDD1, KPNA3, CHST11, ATP2A2, ZNF526, SCAI, HAPSTR1, UCK2, PER1, FGFR1, PIM2,
PLCXD3, ELF4, UBAP2L, ONECUT2, MBD1, TSPAN4, SEMA4F, COL26A1, TMED10, OSM, ZMYM2, RIMKLB, ERO1B, NDRG4, BSDC1, RASL12, UBXN7, BCL2L11, ELMO2, AKAP6, ZKSCAN8, TNFRSF1B, MIPOL1, CAMK2B, ADGRL1,
PDIK1L, TNP1, HOXA3, SP7, SEPTIN3, GPCPD1, PIK3CD, TMEM129, CLEC2L, INO80, KREMEN1, SETD5, LRRC15, MMP2, ASIC1, ENGASE, GGA1, APPL1, CNBP, SSR1, FBXO41, TRAF5, EDC3, DEF8, AMMECR1,
ADGRG1, ELAVL3, PPP1R14B, EPPIN, CTIF, LRRC55, MCFD2, ZDHHC21, ZNF618, ITPRIPL2, ADCY5, SH3TC2, ZBTB47, SPIN1, NFIX, NFYA, MIB1, DCX, NAA50, PTOV1, MATCAP1, SNN, AP2A1, GET3, CPD,
CBX5, PALM, NFATC4, FOSB, MPP2, FOXK2, IP6K1, TP53I13, LZTS3, RAB4B, MROH6, GIT1, MOCS1, CLCN5, PTPMT1, DAB2IP, DCUN1D3, CRTAP, NXF1, CSRNP2, MECP2, ILDR2, TUB, CNOT6L, CCDC97,
TTBK1, SETD7, MXD4, KCNE4, ARRDC4, BBC3, ARRB1, ADRA2A, DACH1, RNF169, PLEKHM3, NXPH3, BTBD9, TMEM260, LUZP1, KCNH1, ELL2, IL17RD, TET3, UBN2, MAFG, DGKG, EPHA10, MEGF9, AP3S2,
ARPIN-AP3S2, PRELP, CYP26B1, BMF, ATP11A, NFATC3, HIF1AN, RLIM, WDFY3, KPNA6, ORAI2, MIEF1, PPM1E, SYT7, SP1, NCS1

Gene list: hsa-miR-4733-3p
Link: http://www.targetscan.org/cgi-bin/targetscan/vert_70/targetscan.cgi?mirg=hsa-miR-4733-3p
